# sialadenitis

Organism: Rattus norvegicus
Source: Alliance of Genome Resources disease annotations
Evidence codes: IMP mutant phenotype

A salivary gland disease that is characterized as an infection of the salivary glands.

Associated genes (1):
- Cd4 (Cd4 molecule): implicated, IMP PMID:1828009

Identifier: DOID:10303
Synonyms: chronic sialadenitides; Chronic Sialadenitis; irradiation-induced sialadenitides; Irradiation Induced Sialadenitis; Salivary Gland Adenitides; Salivary Gland Adenitis
Parent terms: is a salivary gland disease
